Gene set: HP_SELF_MUTILATION
Species: Homo sapiens
Database: MSigDB 2026.2.Hs, Human Phenotype Ontology
Description: Self-mutilation. Deliberate harm to one's body resulting in tissue damage, without a conscious intent to die. [PMID:7754789]
Exact source: HP:0000742

Members (55):
- ADSL (adenylosuccinate lyase)
- ALG13 (ALG13 UDP-N-acetylglucosaminyltransferase subunit)
- ASL (argininosuccinate lyase)
- ASPNAT (aspartate N-acetyltransferase)
- ATG7 (autophagy related 7)
- AUH (AU RNA binding methylglutaconyl-CoA hydratase)
- BCOR (BCL6 corepressor)
- C12orf57 (chromosome 12 open reading frame 57)
- CAMK2G (calcium/calmodulin dependent protein kinase II gamma)
- CHD7 (chromodomain helicase DNA binding protein 7)
- CLTCL1 (clathrin heavy chain like 1)
- CNTNAP2 (contactin associated protein 2)
- CREBBP (CREB binding lysine acetyltransferase)
- CTNNB1 (catenin beta 1)
- DHCR7 (7-dehydrocholesterol reductase)
- DPYD (dihydropyrimidine dehydrogenase)
- EHMT1 (euchromatic histone lysine methyltransferase 1)
- ELFN1 (extracellular leucine rich repeat and fibronectin type III domain containing 1)
- EP300 (EP300 lysine acetyltransferase)
- FLVCR1 (FLVCR choline and heme transporter 1)
- GATAD2B (GATA zinc finger domain containing 2B)
- GRIA3 (glutamate ionotropic receptor AMPA type subunit 3)
- GRM7 (glutamate metabotropic receptor 7)
- H4C5 (H4 clustered histone 5)
- HDC (histidine decarboxylase)
- HERC2 (HECT and RLD domain containing E3 ubiquitin protein ligase 2)
- HPRT1 (hypoxanthine phosphoribosyltransferase 1)
- INPP5E (inositol polyphosphate-5-phosphatase E)
- KDM6B (lysine demethylase 6B)
- LARP7 (La ribonucleoprotein 7, transcriptional regulator)
- MADD (MAP kinase activating death domain)
- MGAT2 (alpha-1,6-mannosyl-glycoprotein 2-beta-N-acetylglucosaminyltransferase)
- MYT1L (myelin transcription factor 1 like)
- NAA10 (N-alpha-acetyltransferase 10, NatA catalytic subunit)
- NDE1 (nudE neurodevelopment protein 1)
- NTRK1 (neurotrophic receptor tyrosine kinase 1)
- OPHN1 (oligophrenin 1)
- PAH (phenylalanine hydroxylase)
- RAI1 (retinoic acid induced 1)
- RNU2-2 (RNA, U2 small nuclear 2)
- RNU7-1 (RNA, U7 small nuclear 1)
- SATB2 (SATB homeobox 2)
- SLC6A17 (solute carrier family 6 member 17)
- SLC6A8 (solute carrier family 6 member 8)
- SLITRK1 (SLIT and NTRK like family member 1)
- SMG8 (SMG8 nonsense mediated mRNA decay factor)
- SYT1 (synaptotagmin 1)
- TAF4 (TATA-box binding protein associated factor 4)
- THOC2 (THO complex subunit 2)
- TMCO1 (transmembrane and coiled-coil domains 1)
- TMEM231 (transmembrane protein 231)
- TREX1 (three prime repair exonuclease 1)
- TRIO (trio Rho guanine nucleotide exchange factor)
- TTI1 (TELO2 interacting protein 1)
- WDR62 (WD repeat domain 62)
